atrophic gastritis
Mus musculus, Rat Genome Database disease ontology annotations

GASTRITIS with atrophy of the GASTRIC MUCOSA, the GASTRIC PARIETAL CELLS, and the mucosal glands leading to ACHLORHYDRIA. Atrophic gastritis usually progresses from chronic gastritis.

Identifier: DOID:8929
Synonyms: gastric atrophy
Parent terms: is a gastritis
Evidence codes: IMP mutant phenotype; ISO sequence orthology

Genes annotated directly (11):
- Atp4b (ATPase, H+/K+ exchanging, beta polypeptide): ISO PMID:30539573
- H2-Ab1 (histocompatibility 2, class II antigen A, beta 1): ISO PMID:20082482 | susceptibility, ISO PMID:10616761
- H2-Eb1 (histocompatibility 2, class II antigen E beta): ISO PMID:20082482
- Il1b (interleukin 1 beta): ISO from CTD PMID:19448967
- Mir146 (microRNA 146): exacerbates, ISO PMID:20721625
- Mir155 (microRNA 155): treatment, ISO PMID:27293468
- Nfkb1 (nuclear factor of kappa light polypeptide gene enhancer in B cells 1, p105): severity, IMP PMID:23975431
- Nfkb2 (nuclear factor of kappa light polypeptide gene enhancer in B cells 2, p49/p100): IMP PMID:23975431
- Pth (parathyroid hormone): ISO PMID:23447517
- Ptpn11 (protein tyrosine phosphatase, non-receptor type 11): severity, ISO PMID:19589142 | susceptibility, ISO PMID:17211494; ISO PMID:18712962; ISO PMID:22788847
- Rel (Rel proto-oncogene, NFKB subunit): IMP PMID:23975431
